Organism: Homo sapiens
Source: miEAA, NPInter precursor

microRNAs (2):
- hsa-mir-1301
- hsa-mir-320a

microRNA set: ATXN7L3B
